Phenotype: Myoclonic seizure
Species: Homo sapiens
Database: Human Phenotype Ontology gene annotations
Description: A myoclonic seizure is a type of motor seizure characterized by sudden, brief (<100 ms) involuntary single or multiple contraction of muscles or muscle groups of variable topography (axial, proximal limb, distal). Myoclonus is less regularly repetitive and less sustained than is clonus.
Identifier: HP:0032794
Parent terms: is a Motor seizure
Child terms with annotated genes: Generalized myoclonic seizure (162); Focal myoclonic seizure (19)

Genes with this phenotype in their diseases (158):
- AARS1: developmental and epileptic encephalopathy, 29 (OMIM:616339, 3/3)
- AFG2B: neurodevelopmental disorder with hearing loss and spasticity (OMIM:619616, 7/25)
- ALG13 (ALG13 UDP-N-acetylglucosaminyltransferase subunit): developmental and epileptic encephalopathy, 36 (OMIM:300884, 1/2)
- APC2: cortical dysplasia, complex, with other brain malformations 10 (OMIM:618677, 7/8)
- ARFGEF1: developmental delay, impaired speech, and behavioral abnormalities, with or without seizures (OMIM:619964, 1/1)
- ATP5F1A: Isolated ATP synthase deficiency (ORPHA:254913, occasional)
- ATP5F1D: Isolated ATP synthase deficiency (ORPHA:254913, occasional)
- ATP5F1E (ATP synthase F1 subunit epsilon): Isolated ATP synthase deficiency (ORPHA:254913, occasional)
- ATP5MK: Isolated ATP synthase deficiency (ORPHA:254913, occasional)
- ATP5PO: Isolated ATP synthase deficiency (ORPHA:254913, occasional)
- ATP6V0C: epilepsy, early-onset, 3, with or without developmental delay (OMIM:620465, 5/5)
- ATP6V1A: developmental and epileptic encephalopathy 93 (OMIM:618012, 1/4)
- ATPAF2: Isolated ATP synthase deficiency (ORPHA:254913, occasional)
- BAIAP2 (BAR/IMD domain containing adaptor protein 2): developmental and epileptic encephalopathy 120 (OMIM:621468, 3/3)
- BORCS8: neurodegeneration, infantile-onset, with optic atrophy and brain abnormalities (OMIM:620987, 2/2)
- CACNA1A: developmental and epileptic encephalopathy, 42 (OMIM:617106, 2/5)
- CACNA1B: neurodevelopmental disorder with seizures and nonepileptic hyperkinetic movements (OMIM:618497, 5/6)
- CACNA1C: neurodevelopmental disorder with hypotonia, language delay, and skeletal defects with or without seizures (OMIM:620029, 1/1)
- CACNA1D: aldosterone-producing adenoma with seizures and neurological abnormalities (OMIM:615474, 1/2)
- CAMK2A: intellectual developmental disorder, autosomal recessive 63 (OMIM:618095, 2/2)
- CASK: X-linked intellectual disability, Najm type (ORPHA:163937, frequent)
- CDC40: pontocerebellar hypoplasia, type 15 (OMIM:619302, 2/9)
- CDKL5: CDKL5-deficiency disorder (ORPHA:505652, frequent)
- CEP85L (centrosomal protein 85L): lissencephaly 10 (OMIM:618873, 2/12); Posterior-predominant lissencephaly-broad flat pons and medulla-midline crossing defects syndrome (ORPHA:572013, occasional)
- CHASERR: neurodevelopmental disorder with dysmorphic facies, absent speech and ambulation, and brain abnormalities (OMIM:621012, 1/2)
- CHD3: Snijders Blok-Campeau syndrome (OMIM:618205, 1/35)
- CIC: intellectual developmental disorder, autosomal dominant 45 (OMIM:617600, 1/5)
- CLCN3: neurodevelopmental disorder with hypotonia and brain abnormalities (OMIM:619512, 1/9); neurodevelopmental disorder with seizures and brain abnormalities (OMIM:619517, 2/2)
- CLPB: 3-methylglutaconic aciduria type 7a (OMIM:619835, 1/6)
- COG3: congenital disorder of glycosylation, type IIbb (OMIM:620546, 2/2)
- COL18A1: Knobloch syndrome 1 (OMIM:267750, 1/1)
- COX8A: mitochondrial complex IV deficiency, nuclear type 15 (OMIM:619059, 1/1)
- CPLX1: developmental and epileptic encephalopathy, 63 (OMIM:617976, 1/3)
- CRELD1: Jeffries-Lakhani neurodevelopmental syndrome (OMIM:620771, 8/18)
- CRNKL1: progressive microcephaly with simplified gyral pattern and cerebellar hypoplasia (OMIM:621436, 2/2)
- CSNK2B: Poirier-Bienvenu neurodevelopmental syndrome (OMIM:618732, 1/2)
- CTNNA2: cortical dysplasia, complex, with other brain malformations 9 (OMIM:618174, 3/7)
- CTSD: neuronal ceroid lipofuscinosis 10 (OMIM:610127, 1/4)
- D2HGDH: D-2-hydroxyglutaric aciduria 1 (OMIM:600721, 1/2)
- DALRD3: developmental and epileptic encephalopathy, 86 (OMIM:618910, 2/2)
- DENND5A: developmental and epileptic encephalopathy, 49 (OMIM:617281, 2/3)
- DMXL2 (Dmx like 2): developmental and epileptic encephalopathy, 81 (OMIM:618663, 3/6)
- DNAJC5: ceroid lipofuscinosis, neuronal, 4 (Kufs type) (OMIM:162350, 1/1)
- DNM1: developmental and epileptic encephalopathy, 31A (OMIM:616346, 1/5); developmental and epileptic encephalopathy, 31B (OMIM:620352, 1/1)
- DNM1L: encephalopathy, lethal, due to defective mitochondrial peroxisomal fission 1 (OMIM:614388, 1/1)
- DPH5: neurodevelopmental disorder with short stature, prominent forehead, and feeding difficulties (OMIM:620070, 1/5)
- EEF1A2 (eukaryotic translation elongation factor 1 alpha 2): developmental and epileptic encephalopathy, 33 (OMIM:616409, 1/1)
- EEFSEC: neurodevelopmental disorder with progressive spasticity and brain abnormalities (OMIM:621102, 1/9)
- EFHC1: juvenile myoclonic epilepsy (OMIM:254770, 10/13); Juvenile absence epilepsy (ORPHA:1941, occasional)
- EIF4A2: neurodevelopmental disorder with hypotonia and speech delay, with or without seizures (OMIM:620455, 2/2)
- ELFN1: Dursun-Ozgul neurodevelopmental syndrome (OMIM:621344, 1/6)
- EXOC7: neurodevelopmental disorder with seizures and brain atrophy (OMIM:619072)
- EXOC8: neurodevelopmental disorder with microcephaly, seizures, and brain atrophy (OMIM:619076, 1/3)
- EXOSC5: cerebellar ataxia, brain abnormalities, and cardiac conduction defects (OMIM:619576, 1/2)
- FARS2: combined oxidative phosphorylation defect type 14 (OMIM:614946, 2/2)
- FBXO28: developmental and epileptic encephalopathy 100 (OMIM:619777, 2/10)
- FZR1: developmental and epileptic encephalopathy 109 (OMIM:620145, 2/3)
- GABRA1 (gamma-aminobutyric acid type A receptor subunit alpha1): developmental and epileptic encephalopathy, 19 (OMIM:615744, 2/4)
- GABRA5: developmental and epileptic encephalopathy, 79 (OMIM:618559, 1/1)
- GABRB3: developmental and epileptic encephalopathy, 43 (OMIM:617113, 2/4)
- GABRG2: developmental and epileptic encephalopathy, 74 (OMIM:618396, 1/8)
- GAD1: developmental and epileptic encephalopathy 89 (OMIM:619124, 6/11)
- GCSH: multiple mitochondrial dysfunctions syndrome 7 (OMIM:620423, 1/1)
- GLUL: developmental and epileptic encephalopathy 116 (OMIM:620806, 2/2)
- GM2A (ganglioside GM2 activator): Tay-Sachs disease AB variant (OMIM:272750, 1/1)
- GNB1: intellectual developmental disorder, autosomal dominant 42 (OMIM:616973, 1/13)
- GOSR2: muscular dystrophy, congenital, with or without seizures (OMIM:620166, 1/2)
- GPAA1: glycosylphosphatidylinositol biosynthesis defect 15 (OMIM:617810, 4/10)
- GRIK2: neurodevelopmental disorder with impaired language and ataxia and with or without seizures (OMIM:619580, 1/11)
- GRIN1 (glutamate ionotropic receptor NMDA type subunit 1): neurodevelopmental disorder with or without hyperkinetic movements and seizures, autosomal dominant (OMIM:614254, 1/4)
- GRIN2B (glutamate ionotropic receptor NMDA type subunit 2B): developmental and epileptic encephalopathy, 27 (OMIM:616139, 1/2)
- GTF3C3: neurodevelopmental disorder with dysmorphic facies, brain anomalies, and seizures (OMIM:621201, 3/3)
- HCN1: developmental and epileptic encephalopathy, 24 (OMIM:615871, 4/6)
- HCN4: Idiopathic Generalized Epilepsy 18 (OMIM:619521, 2/2)
- HEXB: Sandhoff disease (OMIM:268800, 3/5); Sandhoff disease, infantile form (ORPHA:309155, frequent)
- HID1: developmental and epileptic encephalopathy 105 with hypopituitarism (OMIM:619983, 4/7)
- HIVEP2: intellectual developmental disorder, autosomal dominant 43 (OMIM:616977, 1/3)
- IER3IP1: microcephaly, epilepsy, and diabetes syndrome 1 (OMIM:614231, 1/2)
- INPP4A: neurodevelopmental disorder with growth impairment, quadriparesis, and poor or absent speech (OMIM:621354, 4/4)
- JKAMP: neurodevelopmental disorder with seizures and impaired intellectual and language development (OMIM:621533, 1/1)
- KCNA2: developmental and epileptic encephalopathy, 32 (OMIM:616366, 1/1)
- KCNC1: progressive myoclonic epilepsy type 7 (OMIM:616187, 14/15)
- KCNC2: developmental and epileptic encephalopathy 103 (OMIM:619913, 7/8)
- KCNH5 (potassium voltage-gated channel subfamily H member 5): developmental and epileptic encephalopathy 112 (OMIM:620537, 4/22)
- KCNJ11: diabetes mellitus, permanent neonatal 2 (OMIM:618856, 1/13)
- KCNMA1: Idiopathic Generalized Epilepsy 16 (OMIM:618596, 1/2); cerebellar atrophy, developmental delay, and seizures (OMIM:617643, 2/2)
- KCNQ2: Epilepsy of infancy with migrating focal seizures (ORPHA:293181, frequent)
- KCNT1: Epilepsy of infancy with migrating focal seizures (ORPHA:293181, frequent)
- KCTD7 (potassium channel tetramerization domain containing 7): progressive myoclonic epilepsy type 3 (OMIM:611726)
- KDM6B: neurodevelopmental disorder with coarse facies and mild distal skeletal abnormalities (OMIM:618505, 1/10)
- KIF11: microcephaly with or without chorioretinopathy, lymphedema, or impaired intellectual development (OMIM:152950, 1/27)
- KLHL20: neurodevelopmental disorder with early-onset seizures, facial dysmorphism, and behavioral abnormalities (OMIM:621390, 2/2)
- MACF1: Posterior-predominant lissencephaly-broad flat pons and medulla-midline crossing defects syndrome (ORPHA:572013, occasional); lissencephaly 9 with complex brainstem malformation (OMIM:618325, 5/9)
- MAST3: developmental and epileptic encephalopathy 108 (OMIM:620115, 5/11)
- MDGA2: developmental and epileptic encephalopathy 122 (OMIM:621608, 3/7)
- MDH2: developmental and epileptic encephalopathy, 51 (OMIM:617339, 1/3)
- MED11: neurodegeneration with developmental delay, early respiratory failure, myoclonic seizures, and brain abnormalities (OMIM:620327, 4/4)
- MICOS13: combined oxidative phosphorylation deficiency 37 (OMIM:618329, 1/2)
- MRAP: glucocorticoid deficiency 2 (OMIM:607398, 1/1)
- MSL2: Karayol-Borroto-Haghshenas neurodevelopmental syndrome (OMIM:620985, 2/2)
- MT-ATP6: Isolated ATP synthase deficiency (ORPHA:254913, occasional)
- MT-ATP8: Isolated ATP synthase deficiency (ORPHA:254913, occasional)
- NARS1: neurodevelopmental disorder with microcephaly, impaired language, and gait abnormalities (OMIM:619091, 1/24); neurodevelopmental disorder with microcephaly, impaired language, epilepsy, and gait abnormalities (OMIM:619092, 2/8)
- NAXE: encephalopathy, progressive, early-onset, with brain edema and/or leukoencephalopathy, 1 (OMIM:617186, 1/6)
- NBEA: neurodevelopmental disorder with or without early-onset generalized epilepsy (OMIM:619157, 7/24)
- NCDN: neurodevelopmental disorder with infantile epileptic spasms (OMIM:619373, 1/2)
- NDUFAF3: mitochondrial complex I deficiency, nuclear type 18 (OMIM:618240, 1/5)
- NDUFV1: mitochondrial complex I deficiency, nuclear type 4 (OMIM:618225, 3/3)
- NEUROG1: cranial dysinnervation disorder, congenital, with absent corneal reflex and developmental delay (OMIM:620469, 1/1)
- NGLY1: congenital disorder of deglycosylation 1 (OMIM:615273, 3/4)
- NHLRC1: Lafora disease 2 (OMIM:620681, 21/22)
- NUS1: intellectual developmental disorder, autosomal dominant 55, with seizures (OMIM:617831, 1/3)
- PACS2: developmental and epileptic encephalopathy, 66 (OMIM:618067, 1/13)
- PAN2: developmental delay with variable cardiac and renal congenital anomalies and dysmorphic facies (OMIM:621384, 1/1)
- PGAP2: hyperphosphatasia with impaired intellectual development syndrome 3 (OMIM:614207, 1/2)
- PGAP3: hyperphosphatasia with impaired intellectual development syndrome 4 (OMIM:615716, 1/4)
- PI4K2A: neurodevelopmental disorder with hyperkinetic movements, seizures, and structural brain abnormalities (OMIM:620732, 1/4)
- PIGA: Epilepsy of infancy with migrating focal seizures (ORPHA:293181, frequent)
- PIGL: CHIME syndrome (OMIM:280000, 1/2)
- PIGQ: developmental and epileptic encephalopathy, 77 (OMIM:618548, 1/1)
- PIGT: multiple congenital anomalies-hypotonia-seizures syndrome 3 (OMIM:615398, 2/4)
- PLCB1: Epilepsy of infancy with migrating focal seizures (ORPHA:293181, frequent)
- PLPBP (pyridoxal phosphate binding protein): epilepsy, early-onset, vitamin B6-dependent (OMIM:617290, 3/7)
- PPFIBP1: neurodevelopmental disorder with seizures, microcephaly, and brain abnormalities (OMIM:620024, 6/16)
- PPIL1: pontocerebellar hypoplasia, type 14 (OMIM:619301, 2/9)
- PPP1R21: neurodevelopmental disorder with hypotonia, facial dysmorphism, and brain abnormalities (OMIM:619383, 1/6)
- PPP2R5C: Houge-Janssens syndrome 4 (OMIM:621185, 2/14)
- PPP3CA: developmental and epileptic encephalopathy 91 (OMIM:617711, 1/6)
- PRUNE1: PRUNE1-related neurological syndrome (ORPHA:544469, frequent)
- PTPN23: neurodevelopmental disorder and structural brain anomalies with or without seizures and spasticity (OMIM:618890, 1/1)
- RAB18: Warburg micro syndrome 3 (OMIM:614222, 1/12)
- RBL2: Brunet-Wagner neurodevelopmental syndrome (OMIM:619690, 1/2)
- RFX7: intellectual developmental disorder, autosomal dominant 71, with behavioral abnormalities (OMIM:620330, 1/12)
- RNU2-2: developmental and epileptic encephalopathy 119 (OMIM:621304, 1/5)
- ROGDI (rogdi atypical leucine zipper): amelocerebrohypohidrotic syndrome (OMIM:226750, 1/4)
- RTN4IP1: optic atrophy 10 with or without ataxia, impaired intellectual development, and seizures (OMIM:616732, 1/6)
- SCN1A: developmental and epileptic encephalopathy, 6A (OMIM:607208, 7/7); developmental and epileptic encephalopathy 6B (OMIM:619317, 7/9); Epilepsy of infancy with migrating focal seizures (ORPHA:293181, frequent)
- SCN2A (sodium voltage-gated channel alpha subunit 2): Epilepsy of infancy with migrating focal seizures (ORPHA:293181, frequent)
- SETD1B: intellectual developmental disorder with seizures and language delay (OMIM:619000, 3/3)
- SLC12A5: Epilepsy of infancy with migrating focal seizures (ORPHA:293181, frequent)
- SLC1A2: developmental and epileptic encephalopathy, 41 (OMIM:617105, 3/3)
- SLC25A22: Epilepsy of infancy with migrating focal seizures (ORPHA:293181, frequent)
- SLC32A1: developmental and epileptic encephalopathy 114 (OMIM:620774, 2/4)
- SLC6A1: epilepsy with myoclonic atonic seizures (OMIM:616421, 2/9)
- SPTAN1: DEVELOPMENTAL DELAY WITH OR WITHOUT EPILEPSY (OMIM:620540, 4/21)
- ST3GAL3: developmental and epileptic encephalopathy, 15 (OMIM:615006, 1/4)
- SV2A: developmental and epileptic encephalopathy 113 (OMIM:620772, 1/2)
- SYNJ1: developmental and epileptic encephalopathy, 53 (OMIM:617389, 6/7)
- TBC1D24: Epilepsy of infancy with migrating focal seizures (ORPHA:293181, frequent)
- TGFB1: inflammatory bowel disease, immunodeficiency, and encephalopathy (OMIM:618213, 1/3)
- THAP11: Methylmalonic Aciduria and Homocystinuria, cblL Type (OMIM:620940, 1/1)
- TMEM63B: developmental and epileptic encephalopathy 118 (OMIM:621250, 1/1)
- TSEN2: pontocerebellar hypoplasia type 2B (OMIM:612389, 1/1)
- UFC1: neurodevelopmental disorder with spasticity and poor growth (OMIM:618076, 1/8)
- VPS53: pontocerebellar hypoplasia type 2E (OMIM:615851)
- WDR83OS (WD repeat domain 83 opposite strand): neurodevelopmental disorder with variable familial hypercholanemia (OMIM:621016, 1/1)
- YWHAG: developmental and epileptic encephalopathy, 56 (OMIM:617665, 2/4)
- ZNF526: Dentici-Novelli neurodevelopmental syndrome (OMIM:619877, 3/5)

Further genes annotated to more specific terms (135):
- ABCC8 (ATP binding cassette subfamily C member 8)
- NEU1 (neuraminidase 1)
- CACNA1E (calcium voltage-gated channel subunit alpha1 E)
- MT-TP (mitochondrially encoded tRNA proline)
- ACBD6 (acyl-CoA binding domain containing 6)
- TSEN54 (tRNA splicing endonuclease subunit 54)
- DPM2 (dolichyl-phosphate mannosyltransferase subunit 2, regulatory)
- LGI1 (leucine rich glioma inactivated 1)
- BUB1B (BUB1 mitotic checkpoint serine/threonine kinase B)
- PIGH (phosphatidylinositol glycan anchor biosynthesis class H)
- EXTL3 (exostosin like glycosyltransferase 3)
- FGF13 (fibroblast growth factor 13)
- TANGO2 (transport and golgi organization 2 homolog)
- DYRK1A (dual specificity tyrosine phosphorylation regulated kinase 1A)
- SLC38A3 (solute carrier family 38 member 3)
- OPHN1 (oligophrenin 1)
- BCKDK (branched chain keto acid dehydrogenase kinase)
- KCNT2 (potassium sodium-activated channel subfamily T member 2)
- CARS2 (cysteinyl-tRNA synthetase 2, mitochondrial)
- SCN8A (sodium voltage-gated channel alpha subunit 8)
- MTHFR (methylenetetrahydrofolate reductase)
- SDHB (succinate dehydrogenase complex iron sulfur subunit B)
- ALDH5A1 (aldehyde dehydrogenase 5 family member A1)
- MT-TI (mitochondrially encoded tRNA isoleucine)
- STX1B (syntaxin 1B)
- GABRD (gamma-aminobutyric acid type A receptor subunit delta)
- GPHN (gephyrin)
- MT-TS1 (mitochondrially encoded tRNA serine 1 (UCN))
- BTD (biotinidase)
- MT-ND1 (mitochondrially encoded NADH dehydrogenase 1)
- ADGRG1 (adhesion G protein-coupled receptor G1)
- GABBR2 (gamma-aminobutyric acid type B receptor subunit 2)
- SIK1 (salt inducible kinase 1)
- CHD2 (chromodomain helicase DNA binding protein 2)
- PTRH2 (peptidyl-tRNA hydrolase 2)
- SDHD (succinate dehydrogenase complex subunit D)
- PRDM8 (PR/SET domain 8)
- PNKP (polynucleotide kinase 3'-phosphatase)
- PCDH12 (protocadherin 12)
- NTNG1 (netrin G1)
- LNPK (lunapark, ER junction formation factor)
- SMS (spermine synthase)
- MT-TH (mitochondrially encoded tRNA histidine)
- KNSTRN (kinetochore localized astrin (SPAG5) binding protein)
- MT-ND4 (mitochondrially encoded NADH dehydrogenase 4)
- ARX (aristaless related homeobox)
- KCNA1 (potassium voltage-gated channel subfamily A member 1)
- SEPSECS (Sep (O-phosphoserine) tRNA:Sec (selenocysteine) tRNA synthase)
- GLB1 (galactosidase beta 1)
- HYMAI (hydatidiform mole associated and imprinted)
- PAFAH1B1 (platelet activating factor acetylhydrolase 1b regulatory subunit 1)
- ADGRV1 (adhesion G protein-coupled receptor V1)
- ALDH7A1 (aldehyde dehydrogenase 7 family member A1)
- MT-TW (mitochondrially encoded tRNA tryptophan)
- PSAP (prosaposin)
- MAPK10 (mitogen-activated protein kinase 10)
- AP3D1 (adaptor related protein complex 3 subunit delta 1)
- TRIM8 (tripartite motif containing 8)
- SYNGAP1 (synaptic Ras GTPase activating protein 1)
- GRN (granulin precursor)
- MT-RNR1 (mitochondrially encoded 12S RNA)
- MT-ND2 (mitochondrially encoded NADH dehydrogenase 2)
- DHDDS (dehydrodolichyl diphosphate synthase subunit)
- PRICKLE1 (prickle planar cell polarity protein 1)
- SCN9A (sodium voltage-gated channel alpha subunit 9)
- TRAPPC9 (trafficking protein particle complex subunit 9)
- PIGP (phosphatidylinositol glycan anchor biosynthesis class P)
- PYCR2 (pyrroline-5-carboxylate reductase 2)
- DPM1 (dolichyl-phosphate mannosyltransferase subunit 1, catalytic)
- DPAGT1 (dolichyl-phosphate N-acetylglucosaminephosphotransferase 1)
- MT-TK (mitochondrially encoded tRNA lysine)
- PIK3CD (phosphatidylinositol-4,5-bisphosphate 3-kinase catalytic subunit delta)
- EPM2A (EPM2A glucan phosphatase, laforin)
- MT-ND6 (mitochondrially encoded NADH dehydrogenase 6)
- MT-ND5 (mitochondrially encoded NADH dehydrogenase 5)
- INS (insulin)
- SAMD12 (sterile alpha motif domain containing 12)
- CPA6 (carboxypeptidase A6)
- MECP2 (methyl-CpG binding protein 2)
- NSD1 (nuclear receptor binding SET domain protein 1)
- POU4F1 (POU class 4 homeobox 1)
- MT-TL1 (mitochondrially encoded tRNA leucine 1 (UUA/G))
- CLCN2 (chloride voltage-gated channel 2)
- GALC (galactosylceramidase)
- PHGDH (phosphoglycerate dehydrogenase)
- SLC6A11 (solute carrier family 6 member 11)
- MT-TS2 (mitochondrially encoded tRNA serine 2 (AGU/C))
- GBA1 (glucosylceramidase beta 1)
- GRM7 (glutamate metabotropic receptor 7)
- NEUROD2 (neuronal differentiation 2)
- TSEN34 (tRNA splicing endonuclease subunit 34)
- PLAGL1 (PLAG1 like zinc finger 1)
- CILK1 (ciliogenesis associated kinase 1)
- AFG3L2 (AFG3 like matrix AAA peptidase subunit 2)
- CLN8 (CLN8 transmembrane ER and ERGIC protein)
- TSEN15 (tRNA splicing endonuclease subunit 15)
- PCDH19 (protocadherin 19)
- SDHA (succinate dehydrogenase complex flavoprotein subunit A)
- GRIN2A (glutamate ionotropic receptor NMDA type subunit 2A)
- CAMTA1 (calmodulin binding transcription activator 1)
- GAMT (guanidinoacetate N-methyltransferase)
- STAT3 (signal transducer and activator of transcription 3)
- AP2M1 (adaptor related protein complex 2 subunit mu 1)
- NEXMIF (neurite extension and migration factor)
- MT-TQ (mitochondrially encoded tRNA glutamine)
- SDHAF1 (succinate dehydrogenase complex assembly factor 1)
- HACE1 (HECT domain and ankyrin repeat containing E3 ubiquitin protein ligase 1)
- RHOBTB2 (Rho related BTB domain containing 2)
- MBOAT7 (membrane bound acylglycerophosphatidylinositol O-acyltransferase MBOAT7)
- MT-TV (mitochondrially encoded tRNA valine)
- GNAO1 (G protein subunit alpha o1)
- SCN1B (sodium voltage-gated channel beta subunit 1)
- GCK (glucokinase)
- SLC25A15 (solute carrier family 25 member 15)
- SLC2A1 (solute carrier family 2 member 1)
- ELOVL4 (ELOVL fatty acid elongase 4)
- MFSD8 (major facilitator superfamily domain containing 8)
- MT-TF (mitochondrially encoded tRNA phenylalanine)
- LMNB2 (lamin B2)
- SMC1A (structural maintenance of chromosomes 1A)
- NDE1 (nudE neurodevelopment protein 1)
- SATB1 (SATB homeobox 1)
- BRAT1 (BRCA1 associated ATM activator 1)
- MT-ND3 (mitochondrially encoded NADH dehydrogenase 3)
- TRIT1 (tRNA isopentenyltransferase 1)
- POLG (DNA polymerase gamma, catalytic subunit)
- NDUFA1 (NADH:ubiquinone oxidoreductase subunit A1)
- CUX2 (cut like homeobox 2)
- PDX1 (pancreatic and duodenal homeobox 1)
- DHFR (dihydrofolate reductase)
- ASAH1 (N-acylsphingosine amidohydrolase 1)
- AFG2A (AAA ATPase AFG2A)
- KCNQ3 (potassium voltage-gated channel subfamily Q member 3)
- STXBP1 (syntaxin binding protein 1)
- PRRT2 (proline rich transmembrane protein 2)
